GO term: positive regulation of triglyceride catabolic process
Species: Canis lupus familiaris
Database: Gene Ontology annotations
Description: Any process that increases the frequency, rate, or extent of the chemical reactions and pathways resulting in the breakdown of triglyceride.
Identifier: GO:0010898
Synonyms: positive regulation of triacylglycerol catabolic process
Parent terms: is a regulation of triglyceride catabolic process; is a positive regulation of lipid catabolic process; is a positive regulation of triglyceride metabolic process
Regulates: positively regulates triglyceride catabolic process
Aspect: biological process
Evidence codes: IBA biological aspect of ancestor; IEA electronic annotation

Genes annotated directly (1):
- ABHD5 (abhydrolase domain containing 5, lysophosphatidic acid acyltransferase): involved in, IBA; IEA

Genes annotated directly: involved in, IEA (6):
APOA4, APOA5, APOC2, DAGLB, PNPLA2, PRKACA
